# YEATS4

Organism: Homo sapiens
Source: Harmonizome dataset NURSA Protein-Protein Interactions
Set type: interacting protein
Association: protein-protein associations by co-occurrence of proteins in complexes recovered using IP-MS
Measurement: protein complex by immuno-precipitation followed by mass spectrometry

YEATS domain containing 4. The protein encoded by this gene is found in the nucleoli. It has high sequence homology to human MLLT1, and yeast and human MLLT3 proteins. Both MLLT1 and MLLT3 proteins belong to a class of transcription factors, indicating that the encoded protein might also represent a transcription factor. This protein is thought to be required for RNA transcription. This gene has been shown to be amplified in tumors. Alternative splicing results in multiple transcript variants encoding different isoforms. [provided by RefSeq, Jul 2014] (NCBI Entrez Gene Database, 8089)

Genes (5):
- VPS72 (vacuolar protein sorting 72 homolog)
- TRRAP (transformation/transcription domain associated protein)
- MRGBP (MRG domain binding protein)
- EP400 (E1A binding protein p400)
- BRD8 (bromodomain containing 8)

Link: http://www.ncbi.nlm.nih.gov/gene/8089
